# ferric-chelate reductase (NADH) activity

Organism: Arabidopsis thaliana
Source: Gene Ontology annotations
Aspect: molecular function
Evidence codes: IEA electronic annotation

Catalysis of the reaction: 2 a Fe(II)-siderophore + NAD+ + H+ = 2 a Fe(III)-siderophore + NADH.

Genes annotated directly: enables, IEA (7):
- FRO1
- FRO2 (ferric reduction oxidase 2)
- FRO3 (ferric reduction oxidase 3)
- FRO4 (ferric reduction oxidase 4)
- FRO5 (ferric reduction oxidase 5)
- FRO7 (ferric reduction oxidase 7)
- FRO8 (ferric reduction oxidase 8)

Identifier: GO:0140618
Synonyms: NADH:Fe(3+) oxidoreductase activity; NADH:Fe3+ oxidoreductase activity
Parent terms: is a ferric-chelate reductase activity
